Organism: Xenopus tropicalis
Source: Alliance of Genome Resources disease annotations
Evidence codes: IEA electronic annotation

Associated genes (1):
- gpx3 (glutathione peroxidase 3): implicated via orthology, IEA based on GPX3 (Hsa)

Further genes annotated to more specific terms (3):
- f3 (coagulation factor III (thromboplastin, tissue factor))
- LOC100497748 (thrombomodulin)
- thbd (thrombomodulin)

Disease: intracranial thrombosis
Formation or presence of a blood clot (THROMBUS) in a blood vessel within the SKULL. Intracranial thrombosis can lead to thrombotic occlusions and BRAIN INFARCTION. The majority of the thrombotic occlusions are associated with ATHEROSCLEROSIS.
Identifier: DOID:4193
Synonyms: brain thromboses; brain thrombosis; Brain Thrombus; cerebral thromboses; Cerebral Thrombosis; cerebral thrombus
Parent terms: is a Intracranial Embolism and Thrombosis
Child terms with annotated genes: carotid artery thrombosis (3); intracranial sinus thrombosis (1)
